MXI1 (MAX interactor 1, dimerization protein)
Homo sapiens, ChEA3 tissue library, breast

Content: genes co-expressed with the factor in samples of this tissue

Co-expressed genes (300):
CEP68, KLF9, SYF2, ZNF25, TXNIP, EDNRB, PNRC1, ARRDC3, SH3D19, CREBL2, SAV1, HBP1, CIRSR, PLSCR4, CREBRF, FOXO3, HLF, TMA16, ZNF395, SLU7, BTG1, CD302, FAM13A, PELI1, MOSMO,
ARLN, RHOU, RAB27A, ADD3, ANKRD37, TCF7L2, BICRAL, BHLHE41, CCDC28A, CAMLG, PTGDR2, STX12, ARB2A, PROS1, BNIP2, CHL1, LONRF1, THAP2, RPS4X, AC019178.2, TMX4, RP11-192I24.1, CRIPT, MAFF, DARS1,
CREB5, KIT, RHOQ, JUN, CCNI, BCL6, SASH1, TANK, PIK3IP1, NDRG1, HPCAL4, AC006499.5, FMO2, POLR2M, TGFBR3, RRAGD, RNASE4, OSBPL1A, PRDX3P2, ZYG11AP1, APOL5, LIFR, DPP3P1, CTC-463N11.1, KLF6,
ISM1, ARG2, C9orf72, HMHB1, KIAA1143, RAB33B, EIF3L, FAM204A, RP11-195F19.5, GTF2IRD1P1, TVP23BP1, MAGEA7P, VAMP2, UBE2B, ANKRA2, OR5P4P, RP11-537I16.2, FGFR1OP2, KLF11, RP3-358H7.1, FBXO7, GPR84, RP11-282M16.1, RP11-460B17.1, ABI1,
EGR2, HAUS1P3, PDK4, CTD-2183H9.7, EIF4E3, FAM162A, TUBBP8, MAGEB3, GAPDHP49, RP4-775D17.1, MTCO2P31, CSH1, IGKV1OR2-3, HMGA1P7, SNAI1P1, FBXL3, AC018880.1, TERF1P3, BPIFC, CCND2P1, RP11-272J7.6, IGHV3-57, RP4-659I19.1, FOXO1, C22orf39,
AC006499.4, RP11-586K12.5, CSH2, RP11-726G23.11, OR2T1, C1D, OR51A6P, CTD-2224J9.7, TRAV22, CH17-53B9.4, NANOS2, OR51A9P, ECEL1P1, RP11-145A3.4, PABIR1, RANP7, PGBDF, AC092570.3, SESTD1, CTD-3051L14.13, ELK3, RP11-485B17.9, SKOR1, C1orf21, ARID4A,
FAM166AP9, RP11-944L7.6, RP11-1315F8.2, RGS16, RP11-266L9.3, PLD4, RRN3P2, GPBP1L1, RP11-386I14.2, LAMTOR3, ARF4P3, RP11-745K9.2, RGCC, PPIL4, SSPN, EDN3, CTB-60E11.12, FBXO25, OR51B4, PDGFD, DUSP1, TSC22D3, CRYGC, OR51C4P, GABARAP,
NACA4P, RP11-615J4.4, AC006509.4, SERPINA13P, SMARCE1P2, AC009303.3, KMT2E, PEX12, CELP, RP11-231P20.6, AQP7P3, GNG2, OSM, HSPA8P20, CAMKMT, PPIG, IGBP1, NCOA1, RP11-903H12.5, CTD-2299I21.1, BEX4, RP11-744D14.1, ATF3, RPL35P9, EBLN1,
AVP, PER2, ARID5B, CDX1, KLHL24, BNIP3L, WAC, TMEFF2, PLA2G2C, KRT18P29, CPA1, BTF3L4P1, CCSER2, WDR95P, PIK3R1, MYLK, RPL34, CLIC2, C1orf52, PDGFRA, WFDC5, CHMP3, RP11-72M10.5, ACKR1, SMARCA2,
RNASEK-C17orf49, OXTR, DCN, STK31, DPP8, PJA2, MIER1, DRD5, MED4, GINM1, RGL1, YPEL2, VN1R7P, CPNE8, KRT18P15, IRAK3, TAOK3, RP11-326I11.1, GNG7, JCHAIN, RPS17P13, RP11-421N10.1, TK2, OR4F21, CCDC42,
CEBPD, RP3-431A14.4, IL17RA, MAML3, LMBRD1, SOCS5, ZNF169, CT47A1, RP11-14J7.7, RP3-468B3.4, PRMT2, CYP4F3, RP11-63P12.2, RABAC1, N4BP2L1, IFIT1P1, RP11-598D12.4, PLPP3, KLHL8, JAM2, ST13P6, ZNF534, FAM231C, RP11-374I15.1, AC013467.1,
RP11-364B14.3, TBC1D3P2, PHF3, EBAG9, RPL31, GAS7, RWDD1, DRD5P1, MTCO1P11, JMJD1C, AC009948.7, RP11-549A6.1, OR52J2P, GALP, RPL14, MSRB3, SPARCL1, CNN1, IRF2, RP11-323K10.1, FAM166AP2, ZFP36L1, RPL37A, TMOD1, SAT1
